regulation of monoatomic cation transmembrane transport
Homo sapiens, Gene Ontology annotations

Any process that modulates the frequency, rate or extent of cation transmembrane transport.

Identifier: GO:1904062
Parent terms: is a regulation of monoatomic ion transmembrane transport
Regulates: regulates monoatomic cation transmembrane transport
Child terms with annotated genes: regulation of proton transport (3); regulation of iron ion transmembrane transport (6); regulation of zinc ion transmembrane transport (1); regulation of potassium ion transmembrane transport (64); regulation of sodium ion transmembrane transport (43); regulation of copper ion transmembrane transport (1); regulation of calcium ion transmembrane transport (136); negative regulation of cation transmembrane transport (74); positive regulation of cation transmembrane transport (115)
Aspect: biological process
Evidence codes: IBA biological aspect of ancestor; IEA electronic annotation; IMP mutant phenotype; ISS sequence or structural similarity; NAS non-traceable author statement

Genes annotated directly (13):
- NRBP1 (nuclear receptor binding protein 1): involved in, IBA
- NRBP2 (nuclear receptor binding protein 2): involved in, IBA
- GRIN2A (glutamate ionotropic receptor NMDA type subunit 2A): involved in, ISS
- WNK1 (WNK lysine deficient protein kinase 1): acts upstream of, IMP (has target start location external side of plasma membrane; has target end location cytoplasmic side of plasma membrane) PMID:27782176 | involved in, IBA; IEA
- WNK3 (WNK lysine deficient protein kinase 3): acts upstream of, IMP (has target start location external side of plasma membrane; has target end location cytoplasmic side of plasma membrane) PMID:27782176; ISS (has target start location external side of plasma membrane; has target end location cytoplasmic side of plasma membrane) PMID:27782176 | involved in, IBA; IEA
- GRIN2B (glutamate ionotropic receptor NMDA type subunit 2B): involved in, NAS PMID:34321660; ISS
- STK39 (serine/threonine kinase 39): involved in, ISS (has input UniProtKB:Q924N4); IEA
- GRIN1 (glutamate ionotropic receptor NMDA type subunit 1): involved in, NAS PMID:15003177; NAS PMID:34321660; NAS PMID:36309015; ISS
- NEK4 (NIMA related kinase 4): involved in, IBA
- KISS1R (KISS1 receptor): involved in, IEA
- WNK2 (WNK lysine deficient protein kinase 2): involved in, IBA; IEA
- GRIN2C (glutamate ionotropic receptor NMDA type subunit 2C): involved in, NAS PMID:36309015
- GRIN2D (glutamate ionotropic receptor NMDA type subunit 2D): involved in, NAS PMID:15003177; IEA

Complexes and other annotated entities (4):
- NMDA receptor complex, GluN1-GluN2A-GluN2B: involved in, ISS
- NMDA receptor complex, GluN1-GluN2B: involved in, NAS PMID:34321660
- NMDA receptor complex, GluN1-GluN2C: involved in, NAS PMID:36309015
- NMDA receptor complex, GluN1-GluN2D: involved in, NAS PMID:15003177

Further genes annotated to more specific terms (246):
TRDN, CAV3, MIR208B, AFG3L2, ANK3, CACNB2, FXYD5, CALM1, UCP2, SCN5A, KCNN2, FXYD7, KCNE2, PDE4D, BIN1, TESC, AKAP5, GSTM2, NOS1, CXCL11, FXYD6P3, KCNG1, ISCU, KCNK16, RGS4,
LRRC38, FKBP1A, KCNG4, KCNE1, F2, SUMO1, ATP1A2, EDN1, DPP10, LRRC52, DMXL2, SNTA1, CACNA1F, SLC8A1, JPH2, NEDD4L, CASQ2, NPSR1, YWHAE, NOS1AP, SLN, MIR93, CACNG1, PRKACA, PPP3CA,
KCNC2, LRRC55, CACNB3, CX3CL1, STIMATE, CACNG6, OSR1, KCNAB1, TRPC3, LYN, KCNAB3, EDNRA, KCNE5, GPER1, F2R, RYR2, CALM2, STIM2, ATP1B3, BDKRB1, STIM1, OXSR1, CD63, KCNC1, LCN2,
TRPC1, ADCYAP1R1, MIR200C, ATP2B4, CHP1, JPH4, PLA2G1B, CBARP, SPHK2, CXCR3, CACNA1D, KCNIP1, CD4, FGF12, APLNR, MS4A1, HAMP, PRNP, FKBP1B, P2RX2, ACTN4, AKAP6, KCNRG, MIR328, FLNA,
MCUB, KCNAB2, PLCG1, KCNS1, MIR210, KCNIP3, SELENON, CTSS, TMEM38A, UBASH3B, STAC2, CASQ1, PRKCE, SESTD1, ATP1B1, AMIGO1, FXYD6, CACNB1, P2RX3, NPPA, MIR448, PPP3CB, MIR30D, COMMD1, FYN,
F2RL3, SLC30A1, P2RY6, FXYD2, DPP6, SPG7, MIR24-1, P2RX5, KCNS2, KCNE3, P2RX1, DRD1, CALCA, WWP2, NEDD4, CALML3, DIAPH1, MIR26A1, FMR1, MIR212, CXCL10, CD19, ITGB3, AKAP7, PTK2B,
ATPSCKMT, ANO6, MIR133A1, PPP3CC, HEPH, P2RX4, MIR192, KCNH2, TLR9, JPH3, UBQLN1, HRC, FXYD1, MIR499A, DMD, EPO, MMP9, CRACR2A, CAPN3, CALM3, MIR1-1, KCNJ2, P2RX7, ANK2, VDAC1,
CRHR1, ADAM23, SRI, JPH1, NTSR1, TMBIM6, RANGRF, CXCL9, FGF13, PPP3R1, KCNN4, GRM6, PPP3R2, STAC3, PCSK9, MIR21, ATP1B2, LACRT, MIR29B1, DHRS7C, UBR3, MIR103A1, PSEN2, TOR2A, SCN1B,
TMEM38B, LGI1, PLN, FHL1, THY1, SLC31A2, G6PD, ASPH, MIR208A, PDE4B, KCNQ1, AGT, OPRK1, FXYD4, GSTO1, PDPK1, TGFB1, SLMAP, CAV1, GPR35, WNK4, IFNG, KCNIP4, FKBP1C, STAC,
SNCA, BPIFA1, CEMIP, LRRC26, CLIC2, FXYD3, GNB2, XCL1, KCNS3, UTRN, KCNIP2, IL13, PML, CACNA2D1, DLG1, RGS9, NIPSNAP2, CACNA1C, PTPN3, KCNG3, CAMK2D
